neurotransmitter receptor transport, postsynaptic endosome to lysosome
Homo sapiens, Gene Ontology annotations

The directed movement of neurotransmitter receptor from the postsynaptic endosome in tranpsort vesicles to the lysosome for degradation.

Identifier: GO:0098943
Parent terms: is a intracellular protein transport; is a endosome to lysosome transport; is a protein localization to lysosome; is a establishment of protein localization to vacuole; is a neurotransmitter receptor transport
Aspect: biological process
Evidence codes: IBA biological aspect of ancestor; IEA electronic annotation

Genes annotated directly (1):
- AP3D1 (adaptor related protein complex 3 subunit delta 1): involved in, IBA; IEA
